# oxidized pyrimidine DNA binding (GO:0032358)

Organism: Homo sapiens
Source: miEAA, GO Annotations indirect mature

microRNAs (27):
- hsa-miR-331-3p
- hsa-miR-324-3p
- hsa-miR-615-3p
- hsa-miR-182-5p
- hsa-miR-106b-3p
- hsa-let-7g-3p
- hsa-miR-193b-3p
- hsa-let-7a-2-3p
- hsa-miR-590-3p
- hsa-miR-16-5p
- hsa-miR-511-5p
- hsa-miR-4711-3p
- hsa-miR-493-5p
- hsa-miR-6844
- hsa-miR-548m
- hsa-miR-30e-3p
- hsa-miR-6856-5p
- hsa-miR-196b-3p
- hsa-miR-30c-5p
- hsa-miR-4282
- hsa-miR-4477a
- hsa-miR-6758-5p
- hsa-miR-6830-3p
- hsa-miR-1303
- hsa-miR-592
- hsa-let-7c-3p
- hsa-miR-15b-5p
